Kinase: SYK (spleen associated tyrosine kinase)
Organism: Homo sapiens
Source: PTMsigDB
Category: kinase substrate sites from in vitro kinase-to-phosphosite screens

Substrates and sites (96):
- ACP1 (acid phosphatase 1): Y132
- ADD3 (adducin 3): Y35
- AMPD2 (adenosine monophosphate deaminase 2): Y116
- ANP32A (acidic nuclear phosphoprotein 32 family member A): Y148
- ATP2B1 (ATPase plasma membrane Ca2+ transporting 1): Y1093
- BAIAP2 (BAR/IMD domain containing adaptor protein 2): Y164
- BCLAF1 (BCL2 associated transcription factor 1): Y381
- C1orf52 (chromosome 1 open reading frame 52): Y132
- CALD1 (caldesmon 1): Y154
- CAMSAP2 (calmodulin regulated spectrin associated protein family member 2): Y634
- CAST (calpastatin): Y564
- CCDC86 (coiled-coil domain containing 86): Y109
- CDC5L (cell division cycle 5 like): Y511
- CDV3 (CDV3 homolog): Y95
- CEP170 (centrosomal protein 170): Y532
- CEP350 (centrosomal protein 350): Y2613
- CLTC (clathrin heavy chain): Y1477
- CNBP (CCHC-type zinc finger nucleic acid binding protein): Y92
- CPD (carboxypeptidase D): Y1097
- CSTF1 (cleavage stimulation factor subunit 1): Y67
- CTNND1 (catenin delta 1): Y334; Y335
- CTTN (cortactin): Y141
- DENR (density regulated re-initiation and release factor): Y27
- DIAPH1 (diaphanous related formin 1): Y365
- DNAJC5 (DnaJ heat shock protein family (Hsp40) member C5): Y149
- DPF2 (double PHD fingers 2): Y172
- DSG2 (desmoglein 2): Y979
- EDC3 (enhancer of mRNA decapping 3): Y225
- EEF1A2 (eukaryotic translation elongation factor 1 alpha 2): Y29
- EHBP1L1 (EH domain binding protein 1 like 1): Y1362
- EIF3L (eukaryotic translation initiation factor 3 subunit L): Y36
- ERBIN (erbb2 interacting protein): Y733
- FHL1 (four and a half LIM domains 1): Y117
- FLNA (filamin A): Y1519
- FLOT2 (flotillin 2): Y241
- FUNDC1 (FUN14 domain containing 1): Y11
- GYG1 (glycogenin 1): Y315
- HNRNPLL (heterogeneous nuclear ribonucleoprotein L like): Y34
- HSPD1 (heat shock protein family D (Hsp60) member 1): Y385
- INPPL1 (inositol polyphosphate phosphatase like 1): Y190
- IPO8 (importin 8): Y598
- KRI1 (KRI1 homolog): Y227
- LGALS1 (galectin 1): Y105
- LMNA (lamin A/C): Y211
- LNPEP (leucyl and cystinyl aminopeptidase): Y27
- LRRFIP1 (LRR binding FLII interacting protein 1): Y541
- LSR (lipolysis stimulated lipoprotein receptor): Y379
- LTV1 (LTV1 ribosome biogenesis factor): Y301
- MAPRE1 (microtubule associated protein RP/EB family member 1): Y268
- MATR3 (matrin 3): Y250
- NBN (nibrin): Y679
- NELFE (negative elongation factor complex member E): Y367
- NFKB1 (nuclear factor kappa B subunit 1): Y60
- NOAZFP (nucleolar atypical zinc finger): Y315
- NPM1 (nucleophosmin 1): Y67
- OTUD4 (OTU deubiquitinase 4): Y373
- P0DP25: Y139
- PAWR (pro-apoptotic WT1 regulator): Y177
- PCYOX1 (prenylcysteine oxidase 1): Y421
- PDCD6IP (programmed cell death 6 interacting protein): Y223
- PDP1 (pyruvate dehydrogenase phosphatase catalytic subunit 1): Y381
- PHPT1 (phosphohistidine phosphatase 1): Y125
- PPFIBP1 (PPFIB scaffold protein 1): Y798
- PPL (periplakin): Y1070
- PPP1R11 (protein phosphatase 1 regulatory inhibitor subunit 11): Y64
- PSMA2 (proteasome 20S subunit alpha 2): Y57
- PXN (paxillin): Y88
- Q9UN81: Y52
- RAB7A (RAB7A, member RAS oncogene family): Y183
- RANBP3 (RAN binding protein 3): Y47
- RBM17 (RNA binding motif protein 17): Y194
- RPL10 (ribosomal protein L10): Y57
- RPL27 (ribosomal protein L27): Y49
- SCYL1 (SCY1 like pseudokinase 1): Y624
- SERBP1 (SERPINE1 mRNA binding protein 1): Y207
- SF3A3 (splicing factor 3a subunit 3): Y479
- SLC4A1AP (solute carrier family 4 member 1 adaptor protein): Y464
- SLC4A2 (solute carrier family 4 member 2): Y59
- SLC7A6OS (solute carrier family 7 member 6 opposite strand): Y300
- SND1 (staphylococcal nuclease and tudor domain containing 1): Y908
- SPART (spartin): Y628
- SPTBN1 (spectrin beta, non-erythrocytic 1): Y777
- SPTLC2 (serine palmitoyltransferase long chain base subunit 2): Y557
- SRRM2 (serine/arginine repetitive matrix 2): Y2693
- SYK (spleen associated tyrosine kinase): Y525; Y526; Y203; Y348; Y352; Y74; Y131; Y47; Y323; Y296; Y546
- TBCA (tubulin folding cofactor A): Y48
- TJP1 (tight junction protein 1): Y1274; Y1275
- TLN1 (talin 1): Y127
- TUFM (Tu translation elongation factor, mitochondrial): Y246
- TXNL4B (thioredoxin like 4B): Y146
- TXNRD1 (thioredoxin reductase 1): Y163
- UFD1 (ubiquitin recognition factor in ER associated degradation 1): Y261
- UPF1 (UPF1 RNA helicase and ATPase): Y1107
- UPF3B (UPF3B regulator of nonsense mediated mRNA decay): Y117
- WNK1 (WNK lysine deficient protein kinase 1): Y2029
- YTHDF2 (YTH N6-methyladenosine RNA binding protein F2): Y37
